# cellular response to tumor cell

Organism: Mus musculus
Source: Gene Ontology annotations
Aspect: biological process
Evidence codes: IEA electronic annotation; ISO sequence orthology; ISS sequence or structural similarity

Any process that results in a change in state or activity of a cell (in terms of movement, secretion, enzyme production, gene expression, etc.) as a result of a stimulus from a tumor cell.

Genes annotated directly (4):
- Notch1 (notch 1): involved in, IEA; ISO
- Igfbpl1 (insulin-like growth factor binding protein-like 1): involved in, IEA
- Txnip (thioredoxin interacting protein): involved in, ISS; IEA; ISO
- Notch2 (notch 2): involved in, IEA; ISS; ISO

Identifier: GO:0071228
Parent terms: is a response to tumor cell; is a cellular response to biotic stimulus
